negative regulation of synaptic transmission
Homo sapiens, Gene Ontology annotations

Any process that stops, prevents, or reduces the frequency, rate or extent of synaptic transmission, the process of communication from a neuron to a target (neuron, muscle, or secretory cell) across a synapse.

Identifier: GO:0050805
Synonyms: down regulation of synaptic transmission; down-regulation of synaptic transmission; downregulation of synaptic transmission
Parent terms: is a negative regulation of cell communication; is a negative regulation of signaling; is a modulation of chemical synaptic transmission
Regulates: negatively regulates chemical synaptic transmission
Child terms with annotated genes: negative regulation of synaptic transmission, cholinergic (3); negative regulation of synaptic transmission, dopaminergic (5); negative regulation of synaptic transmission, GABAergic (10); negative regulation of synaptic transmission, glutamatergic (9); long-term synaptic depression (12)
Aspect: biological process
Evidence codes: IDA direct assay; IEA electronic annotation; ISS sequence or structural similarity

Genes annotated directly (2):
- ADIPOQ (adiponectin, C1Q and collagen domain containing): involved in, IDA PMID:17327472
- IL1B (interleukin 1 beta): involved in, ISS (occurs in entorhinal cortex); IEA

Genes annotated directly: involved in, IEA (5):
- ADNP (activity dependent neuroprotector homeobox)
- BCHE (butyrylcholinesterase)
- DRD2 (dopamine receptor D2)
- GABBR1 (gamma-aminobutyric acid type B receptor subunit 1)
- GNAI2 (G protein subunit alpha i2)

Further genes annotated to more specific terms (37):
ACHE, ADORA1, ARF1, ATAD1, CD38, CNR2, COLQ, CTNNB1, DLG4, DRD3, GABRA4, GABRB1, GABRB2, GABRB3, GABRG2, GRIK2, GRIK3, HSPG2, HTR2A, KCNQ4, MDGA1, MDGA2, NPY5R, PICK1, PLK2,
PMCH, PMCHL1, PMCHL2, PRKN, PRRT1, PTEN, SHANK2, SLC24A1, SLC24A2, SLC6A4, SORCS2, STXBP1
